# positive regulation of defense response

Organism: Homo sapiens
Source: Gene Ontology annotations
Aspect: biological process
Further genes annotated only to more specific terms: 459
Evidence codes: IEA electronic annotation

Any process that activates or increases the frequency, rate or extent of a defense response.

Genes annotated directly (2):
- NFKBIZ (NFKB inhibitor zeta): involved in, IEA
- NLRP10 (NLR family pyrin domain containing 10): involved in, IEA

Identifier: GO:0031349
Synonyms: up regulation of defense response; up-regulation of defense response; upregulation of defense response
Parent terms: is a regulation of defense response; is a positive regulation of response to stimulus
Regulates: positively regulates defense response
Child terms with annotated genes: positive regulation of antimicrobial humoral response (6); positive regulation of cellular defense response (1); positive regulation of innate immune response (313); positive regulation of inflammatory response (169); positive regulation of defense response to bacterium (11); positive regulation of xenophagy (5); positive regulation of behavioral fear response (7)
